microRNA set: SDF2L1
Species: Homo sapiens
Database: miEAA, NPInter precursor

microRNAs (1):
hsa-mir-30c-1
